Organism: Xenopus tropicalis
Source: Alliance of Genome Resources disease annotations
Evidence codes: IEA electronic annotation

Associated genes (2):
- mecr (mitochondrial trans-2-enoyl-CoA reductase): implicated via orthology, IEA based on ETR1 (Sce)
- XB5816429 (provisional ortholog of mitochondrial trans-2-enoyl-CoA reductase): implicated via orthology, IEA based on ETR1 (Sce)

Disease: Leber hereditary optic neuropathy with demyelinating disease of CNS
A Leber plus disease characterized by Leber hereditary optic neuropathy and demyelination in the central nervous system.
Identifier: DOID:0111756
Synonyms: optic atrophy with demyelinating disease of CNS
Parent terms: is a Leber plus disease; is a Hereditary Central Nervous System Demyelinating Diseases
